# positive regulation of skeletal muscle cell proliferation

Organism: Gallus gallus
Source: Gene Ontology annotations
Aspect: biological process
Evidence codes: IMP mutant phenotype

Any process that activates or increases the frequency, rate or extent of skeletal muscle cell proliferation.

Genes annotated directly (1):
- WNT4 (Wnt family member 4): involved in, IMP (occurs in fast muscle tissue) PMID:17879321

Further genes annotated to more specific terms (1):
- GPC1 (glypican 1)

Identifier: GO:0014858
Parent terms: is a positive regulation of cell population proliferation; is a regulation of skeletal muscle cell proliferation
Regulates: positively regulates skeletal muscle cell proliferation
Child terms with annotated genes: positive regulation of skeletal muscle satellite cell proliferation (1)
